Organism: Nakaseomyces glabratus CBS 138
Source: Gene Ontology annotations
Aspect: molecular function
Evidence codes: IEA electronic annotation

Genes annotated directly (1):
- ALG5: enables, IEA

GO term: dolichyl-phosphate beta-glucosyltransferase activity
Catalysis of the reaction: UDP-glucose + dolichyl phosphate = UDP + dolichyl beta-D-glucosyl phosphate.
Identifier: GO:0004581
Parent terms: is a UDP-glucosyltransferase activity
